Organism: Drosophila melanogaster
Source: Gene Ontology annotations
Aspect: biological process
Evidence codes: IBA biological aspect of ancestor

Genes annotated directly (1):
- CG3662 (uncharacterized protein): involved in, IBA

GO term: negative regulation of amyloid precursor protein biosynthetic process
Any process that stops, prevents, or reduces the frequency, rate or extent of the chemical reactions and pathways resulting in the formation of amyloid precursor protein (APP), the precursor of amyloid-beta.
Identifier: GO:0042985
Synonyms: down regulation of amyloid precursor protein biosynthetic process; down-regulation of amyloid precursor protein biosynthetic process; downregulation of amyloid precursor protein biosynthetic process; negative regulation of amyloid precursor protein anabolism; negative regulation of amyloid precursor protein biosynthesis; negative regulation of amyloid precursor protein formation
Parent terms: is a negative regulation of glycoprotein biosynthetic process; is a regulation of amyloid precursor protein biosynthetic process
Regulates: negatively regulates amyloid precursor protein biosynthetic process
